Organism: Schizosaccharomyces pombe
Source: PomBase single-locus phenotype annotations

Genes whose perturbation gives this phenotype (1):
- pik1 (1-phosphatidylinositol 4-kinase Pik1): pik1-delta117-198 (partial_amino_acid_deletion, Not assayed or wild type, Substance quantification) PMID:20123972

Further genes annotated to more specific terms (5):
efr3, its3, lsb6, pdr16, spo20

Phenotype: decreased cellular phosphatidylinositol-4-phosphate level
A cell phenotype observed in the vegetative growth phase of the life cycle in which the amount of phosphatidylinositol-4-phosphate measured in a cell is lower than normal.
Identifier: FYPO:0006775
Synonyms: decreased cellular phosphatidylinositol-4-phosphate level during vegetative growth; decreased cellular PI(4)P level; decreased cellular PI-4-P level; reduced cellular phosphatidylinositol-4-phosphate level
Parent terms: is a altered cellular phosphatidylinositol-4-phosphate level; is a decreased level of substance in cell during vegetative growth
Child terms with annotated genes: decreased phosphatidylinositol-4-phosphate level in plasma membrane (6); decreased phosphatidylinositol-4-phosphate level in the Golgi (1)
